positive regulation of heart rate
Rattus norvegicus, Gene Ontology annotations

Any process that activates or increases the frequency or rate of heart contraction.

Identifier: GO:0010460
Parent terms: is a regulation of heart rate; is a positive regulation of heart contraction
Child terms with annotated genes: positive regulation of heart rate involved in baroreceptor response to decreased systemic arterial blood pressure (1); positive regulation of heart rate by epinephrine-norepinephrine (5); positive regulation of heart rate by epinephrine (1)
Aspect: biological process
Evidence codes: IBA biological aspect of ancestor; IDA direct assay; IEA electronic annotation; IMP mutant phenotype; ISO sequence orthology

Genes annotated directly (22):
- Trpm4 (transient receptor potential cation channel, subfamily M, member 4): involved in, IMP PMID:23954346
- Atp5pf (ATP synthase peripheral stalk subunit F6): involved in, IDA PMID:12686462
- Tacr3 (tachykinin receptor 3): involved in, IDA PMID:2471579
- Scn5a (sodium voltage-gated channel alpha subunit 5): involved in, IMP PMID:17259145
- Scn3b (sodium voltage-gated channel beta subunit 3): involved in, IEA; ISO
- Nppa (natriuretic peptide A): involved in, IEA; ISO
- Adm2 (adrenomedullin 2): involved in, IBA
- Crhr2 (corticotropin releasing hormone receptor 2): involved in, IMP PMID:20060787
- Rgs4 (regulator of G-protein signaling 4): involved in, IMP PMID:25844489
- Avpr1a (arginine vasopressin receptor 1A): involved in, IMP PMID:18339407
- Ryr2 (ryanodine receptor 2): acts upstream of or within, ISO
- Hey2 (hes-related family bHLH transcription factor with YRPW motif 2): acts upstream of or within, ISO
- Edn1 (endothelin 1): involved in, IEA; ISO
- Nmu (neuromedin U): involved in, IDA PMID:11853869
- Adm (adrenomedullin): involved in, IDA PMID:19520650; IBA; ISO
- Uts2 (urotensin 2): involved in, IDA PMID:12217424; IDA PMID:18597948
- Sirt1 (sirtuin 1): involved in, IMP PMID:22113495
- Pde4d (phosphodiesterase 4D): involved in, IMP PMID:19801680
- Adrb1 (adrenoceptor beta 1): involved in, IMP PMID:9089896
- Ada (adenosine deaminase): acts upstream of or within, ISO
- Ptpn1 (protein tyrosine phosphatase, non-receptor type 1): involved in, IMP PMID:22569287
- Adra1a (adrenoceptor alpha 1A): involved in, IMP PMID:22040923

Genes annotated directly: involved in, ISO (6):
- Edn2 (endothelin 2)
- Edn3 (endothelin 3)
- Gch1 (GTP cyclohydrolase 1)
- Hrc (histidine rich calcium binding protein)
- Kcnq1 (potassium voltage-gated channel subfamily Q member 1)
- Slc1a1 (solute carrier family 1 member 1)

Further genes annotated to more specific terms (4):
Rrad, Chrna7, Adra1b, Tpm1
